organic acid binding (GO:0043177)
Mus musculus, miEAA, GO Annotations indirect mature

microRNAs (1):
- mmu-miR-122-5p
